Gene list: TG(24:1(15Z)/22:2(13Z,16Z)/18:3(6Z,9Z,12Z))
Species: Homo sapiens
Database: Harmonizome dataset HMDB Metabolites of Enzymes
Link: http://www.hmdb.ca/metabolites/HMDB52239
Set type: metabolite
Association: protein-metabolite associations by manual literature curation
Measurement: association by literature curation

Genes (34):
- APOA1 (apolipoprotein A1)
- APOA4 (apolipoprotein A4)
- APOA5 (apolipoprotein A5)
- APOB (apolipoprotein B)
- APOC3 (apolipoprotein C3)
- APOE (apolipoprotein E)
- CD36 (CD36 molecule (CD36 blood group))
- CEL (carboxyl ester lipase)
- CES1 (carboxylesterase 1)
- CETP (cholesteryl ester transfer protein)
- CPT1A (carnitine palmitoyltransferase 1A)
- CPT1B (carnitine palmitoyltransferase 1B)
- CPT2 (carnitine palmitoyltransferase 2)
- DGAT1 (diacylglycerol O-acyltransferase 1)
- DGAT2 (diacylglycerol O-acyltransferase 2)
- LIPA (lipase A, lysosomal acid type)
- LIPC (lipase C, hepatic type)
- LIPE (lipase E, hormone sensitive type)
- LIPF (lipase F, gastric type)
- LIPG (lipase G, endothelial type)
- LPL (lipoprotein lipase)
- MGLL (monoglyceride lipase)
- MOGAT1 (monoacylglycerol O-acyltransferase 1)
- MOGAT2 (monoacylglycerol O-acyltransferase 2)
- MOGAT3 (monoacylglycerol O-acyltransferase 3)
- MTTP (microsomal triglyceride transfer protein)
- P4HB (prolyl 4-hydroxylase subunit beta)
- PLB1 (phospholipase B1)
- PNLIP (pancreatic lipase)
- PNLIPRP1 (pancreatic lipase related protein 1)
- PNLIPRP2 (pancreatic lipase related protein 2 (gene/pseudogene))
- PNPLA3 (patatin like domain 3, 1-acylglycerol-3-phosphate O-acyltransferase)
- PNPLA4 (patatin like domain 4, phospholipase and triacylglycerol lipase)
- SLC27A1 (solute carrier family 27 member 1)
